Oral Ulcer
Homo sapiens, Harmonizome dataset DisGeNET Gene-Disease Associations

Link: https://www.disgenet.org/browser/0/1/0/C0149745
Set type: disease
Association: gene-disease associations curated from genetic association studies
Measurement: genetic association by data aggregation from genome-wide association and other genetic association studies

Genes (98):
RELA, CSF3, CRP, CYP21A2, IL12RB1, PSMB9, TPMT, SLC46A1, HLA-DPB1, C1R, CCR1, NGF, TNFAIP3, ENO1, IFIH1, C1QA, FCGR2A, LGALS1, IL21, HGF, IFT80, SPP1, TNF, HLA-B, GYPA,
SOCS3, LEP, PDE4D, ERAP1, TAP1, EDN1, PTPRC, FAS, LZTFL1, ITGAM, IQCJ-SCHIP1, SRP54, NFKB1, VEGFA, IL2, IKZF1, DCLRE1C, SPMIP7, ELANE, LTF, PGPEP1, RNPC3, NSMCE2, HLA-DQA2, RREB1,
TNXB, IL20, NOD2, PLAAT4, IL10, LYZ, ISG20, TRIM31, TLR4, SCHIP1, MUC22, QTMAN, IRF8, HLA-A, GEM, MAPKAPK2, IL7R, CDSN, IRAK1, SLC37A4, TCIRG1, IFNGR1, PSORS1C1, PPP5C, GIMAP6,
EHMT2, KIR3DL1, GSDMD, IL23R, TAP2, C4A, CRLF1, HLA-DPA1, SOCS1, IL19, IL12A, PSORS1C2, ARL17B, GFI1, IL2RA, CRB1, MEFV, MTHFR, UBAC2, NOTCH4, CAT, KLRC4, STAT4
